microRNA set: chromatin organization (GO:0006325)
Species: Mus musculus
Database: miEAA, GO Annotations indirect mature

microRNAs (146):
- mmu-miR-22-3p
- mmu-miR-124-3p
- mmu-miR-134-5p
- mmu-miR-466p-3p
- mmu-miR-466p-5p
- mmu-miR-3074-5p
- mmu-miR-3470a
- mmu-miR-1949
- mmu-miR-208a-5p
- mmu-miR-1198-5p
- mmu-miR-495-3p
- mmu-miR-1a-3p
- mmu-miR-425-5p
- mmu-miR-465c-5p
- mmu-miR-467g
- mmu-miR-199a-5p
- mmu-miR-466b-3p
- mmu-miR-223-3p
- mmu-miR-1b-5p
- mmu-miR-878-3p
- mmu-miR-195a-5p
- mmu-miR-297b-3p
- mmu-miR-24-3p
- mmu-miR-29b-3p
- mmu-miR-320-3p
- mmu-miR-590-3p
- mmu-miR-466a-3p
- mmu-miR-185-5p
- mmu-miR-429-3p
- mmu-miR-34b-5p
- mmu-miR-290a-3p
- mmu-miR-465a-5p
- mmu-miR-410-3p
- mmu-miR-215-5p
- mmu-miR-369-3p
- mmu-miR-489-3p
- mmu-miR-324-3p
- mmu-miR-211-5p
- mmu-miR-683
- mmu-miR-217-5p
- mmu-miR-582-5p
- mmu-miR-7b-5p
- mmu-miR-374b-5p
- mmu-miR-216a-5p
- mmu-miR-434-3p
- mmu-miR-192-5p
- mmu-miR-694
- mmu-miR-1187
- mmu-miR-20a-5p
- mmu-miR-669f-3p
- mmu-miR-298-5p
- mmu-miR-204-5p
- mmu-miR-451a
- mmu-miR-335-3p
- mmu-miR-19b-3p
- mmu-miR-377-3p
- mmu-miR-212-3p
- mmu-miR-466i-3p
- mmu-miR-122-5p
- mmu-miR-138-5p
- mmu-miR-5116
- mmu-miR-692
- mmu-miR-203-3p
- mmu-miR-1903
- mmu-miR-30e-5p
- mmu-miR-149-5p
- mmu-miR-5125
- mmu-miR-346-5p
- mmu-miR-216b-5p
- mmu-miR-2861
- mmu-miR-20b-5p
- mmu-miR-758-3p
- mmu-miR-26a-5p
- mmu-miR-17-5p
- mmu-miR-329-3p
- mmu-miR-705
- mmu-miR-99a-5p
- mmu-miR-664-3p
- mmu-miR-5129-5p
- mmu-miR-3089-5p
- mmu-miR-466e-5p
- mmu-miR-374c-5p
- mmu-miR-10a-5p
- mmu-miR-3108-5p
- mmu-miR-376b-3p
- mmu-miR-1195
- mmu-miR-362-5p
- mmu-miR-466c-3p
- mmu-miR-1839-3p
- mmu-miR-466m-3p
- mmu-miR-742-3p
- mmu-miR-466a-5p
- mmu-miR-466i-5p
- mmu-miR-10b-5p
- mmu-miR-541-5p
- mmu-miR-3101-5p
- mmu-miR-709
- mmu-miR-465b-5p
- mmu-miR-155-5p
- mmu-miR-466f-3p
- mmu-miR-342-3p
- mmu-miR-3105-5p
- mmu-miR-466l-3p
- mmu-miR-7a-5p
- mmu-miR-1897-5p
- mmu-miR-150-5p
- mmu-miR-136-5p
- mmu-miR-706
- mmu-miR-340-5p
- mmu-miR-200a-3p
- mmu-miR-466d-3p
- mmu-miR-511-3p
- mmu-miR-9-5p
- mmu-miR-31-5p
- mmu-miR-3473a
- mmu-miR-1192
- mmu-miR-466o-3p
- mmu-miR-200b-3p
- mmu-miR-291b-3p
- mmu-miR-665-3p
- mmu-miR-344d-3p
- mmu-miR-301b-3p
- mmu-miR-200c-3p
- mmu-miR-362-3p
- mmu-miR-129-5p
- mmu-miR-691
- mmu-miR-384-3p
- mmu-miR-181a-5p
- mmu-miR-5101
- mmu-miR-3572-3p
- mmu-miR-466l-5p
- mmu-miR-290a-5p
- mmu-let-7b-5p
- mmu-miR-882
- mmu-miR-190a-5p
- mmu-miR-466k
- mmu-miR-15a-5p
- mmu-miR-466e-3p
- mmu-miR-292a-5p
- mmu-miR-146b-5p
- mmu-miR-34a-5p
- mmu-miR-344e-3p
- mmu-miR-466d-5p
- mmu-miR-106a-5p
- mmu-miR-467f
- mmu-miR-142a-3p
